Acidianus tengchongensis: curated Gene Ontology annotations
Source: UniProt-GOA
Evidence codes: IPI physical interaction

identical protein binding (molecular function, GO:0042802)
- Q877H2 (Chaperonin subunit beta): enables, IPI with UniProtKB:Q877H2 PMID:20947016
